Organism: Homo sapiens
Source: miEAA, NPInter precursor

microRNAs (1):
- hsa-mir-222

microRNA set: TCEAL4
